GO term: L-histidine biosynthetic process
Species: Escherichia coli K-12
Database: Gene Ontology annotations
Description: The chemical reactions and pathways resulting in the formation of L-histidine, 2-amino-3-(1H-imidazol-4-yl)propanoic acid.
Identifier: GO:0000105
Synonyms: histidine anabolism; histidine biosynthesis; histidine formation; histidine synthesis
Parent terms: is a amino acid biosynthetic process; is a aromatic amino acid biosynthetic process; is a imidazole-containing compound metabolic process; is a proteinogenic amino acid biosynthetic process
Aspect: biological process
Evidence codes: IBA biological aspect of ancestor; IDA direct assay; IEA electronic annotation; IMP mutant phenotype

Genes annotated directly (9):
- hisG (ATP phosphoribosyltransferase): acts upstream of or within, IMP PMID:4934197; IMP PMID:5324392 | involved in, IEA; IBA
- hisF (imidazole glycerol phosphate synthase subunit HisF): acts upstream of or within, IDA PMID:8494895 | involved in, IDA PMID:8494895; IEA
- hisC (histidinol-phosphate aminotransferase): acts upstream of or within, IMP PMID:2999081 | involved in, IEA
- hisL (his operon leader peptide): involved in, IEA
- hisA (1-(5-phosphoribosyl)-5-): acts upstream of or within, IDA PMID:12356303 | involved in, IEA; IBA
- hisD (histidinal/histidinol dehydrogenase): acts upstream of or within, IDA PMID:7042909 | involved in, IEA; IBA
- hisH (imidazole glycerol phosphate synthase subunit HisH): acts upstream of or within, IDA PMID:8494895 | involved in, IDA PMID:8494895; IEA; IBA
- hisI (putative bifunctional phosphoribosyl-AMP cyclohydrolase/phosphoribosyl-ATP pyrophosphatase): acts upstream of or within, IMP PMID:9733547 | involved in, IEA; IBA
- hisB (imidazoleglycerol-phosphate dehydratase/histidinol-phosphatase): involved in, IEA; IBA

Complexes and other annotated entities (1):
- Imidazole glycerol phosphate synthase complex: involved in, IDA PMID:8494895
